Organism: Homo sapiens
Source: Enrichr library DepMap CRISPR GeneDependency CellLines 2023
Set type: genes whose CRISPR knockout reduces the fitness of a cancer cell line
Resource: https://depmap.org/

Genes (360):
LENG1, TPRKB, MRPS25, NDUFA9, ZNF687, MSI2, MRM2, ELOF1, MT1G, UNC45A, KIFBP, RAB6A, OR4K1, SOS1, HEATR3, TADA2A, CUL2, DDA1, NIPBL, RTTN, NDE1, DUXA, ASPM, PRDM10, TDG,
GJC1, BRD7, MYBL2, FRG2C, WDR26, KRT33A, EPOP, INTS15, ZFC3H1, CTBP2, CA5A, MRPS28, RFWD3, ZFP36L2, NDUFB4, PIK3CA, USE1, ADO, CENPF, MRPL50, PPCS, MRPL28, TRMT61B, KPNA2, VPS29,
MED19, TYRO3, MRPL17, NDUFB6, HAPSTR1, MAP1LC3B, EIF5AL1, PCM1, KRTAP10-1, MICOS10, NRBF2, SSBP3, GOLT1B, RNF123, MRPS35, RAC3, EDC4, MYCN, LARP1, MRPL14, ISL1, FARS2, PRKRIP1, UQCRB, CEP55,
PBX2, CACNB3, RING1, CYC1, TSFM, EIF5B, MRPL54, REXO2, GNAO1, GFM1, GLUL, CDIN1, VPS53, TAGLN, XRCC2, POLR2M, DROSHA, TFAP2B, FOXRED1, VEZT, CNOT9, C9orf78, ORC3, YEATS2, WASHC2C,
MRPS6, LDB1, DEPDC1, RSRC2, QRSL1, MT1X, SPIC, RBM10, DHX35, KDM8, LIAS, PIM1, NDUFA3, NUTM2A, PTBP1, FBXO47, NDUFV1, FPGS, REV3L, ICE2, BMPR1A, CNBP, OR7G2, ATE1, COX19,
MED15, COA7, OR6C6, ZBTB12, LST1, COX10, BET1, NDUFB2, NXT1, MIMS1, TADA1, TADA3, PET117, GATA3, TWF1, MT2A, RBFA, ADAMTSL5, TSEN34, AIFM1, ISCA1, LARS2, EED, MRPL9, NDUFA10,
CIT, SSBP1, TAF6L, NDUFV2, LSM12, PNKP, ZNF425, COX15, OST4, TRNAU1AP, HNRNPR, HSD11B1, PCNT, PSRC1, MRPL2, TMEM240, NDUFS1, MRPL3, NDUFA6, RBM33, APH1A, COQ2, COX5B, USP18, TUBE1,
RHEX, SUPT20H, MICOS13, CS, HARS2, MIOS, CAB39, LDHB, SNRNP48, SHOC2, GOLGA8R, PRORP, MRPS31, IGF1R, RRAGA, OR2T2, MTO1, PHOX2A, EAF1, EXOC8, MRPS27, MTR, RBM15, MRPS15, DNAJC19,
CHST4, AURKAIP1, COX11, EHMT2, CEP131, HIGD2A, UQCRQ, FASTKD5, CD276, LAGE3, MRPS26, WDR4, FRG2B, CEP152, SRRM2, RANBP1, PRPF39, BTAF1, MRPL44, BRMS1, KRAS, AARS2, YTHDF2, MRPL47, WDTC1,
MYT1, NDUFA2, SLC25A5, SUCLA2, VTI1B, IDH3A, CEP85, PDCD6IP, SLC25A26, KBTBD2, ATP5PF, MT1HL1, MRPS17, COX18, TEFM, CPAMD8, TADA2B, MRPS2, C18ORF21, SFTA2, FDX1, ADAT3, PCDHA4, TXNRD1, SCO1,
TRMT10C, TRMT6, GCSH, MEIOC, RHOF, TIMMDC1, THAP5, ASCC3, TCERG1, NDUFAF7, NDUFA1, LENG8, H2AC25, MED7, HSD17B10, MRPS7, CDS2, ZNF143, CBLL1, OR10A4, NDUFAF4, KRTAP10-9, ARL4D, SINHCAF, COX6B1,
IFITM2, SMARCA4, TUBD1, SMIM3, IRS2, NSRP1, RALA, RNF40, SLC39A10, EP300, LRRC37A2, METTL15, DPH6, SMS, LAMTOR4, VPS54, GART, MED10, COA6, SLIRP, IL18, CASC3, EXOC7, GLRX5, FERMT2,
COX6C, RARS2, WDR59, SLC30A9, ATXN10, ACAD9, TMEM167A, XAGE3, CDK6, KCNK13, UBE2O, INTS10, STRIP1, CLK2, DHX30, PTK2, SLC25A51, MRPL22, UBE2H, PTMS, NDUFB8, FOXO3, MBD3, BRPF1, MRPL51,
ABHD13, ASCL5, RDH10, ZFP69, NDUFA8, PSMF1, SHLD2, MOK, DICER1, COX14, MRPS33, SUZ12, SLC2A1, KIF14, COA5, TWNK, LAMTOR1, LGALS14, HNRNPA1L2, AHCYL1, NDUFA13, UBA6, CTC1, OR1E2, ZC3H13,
HOXC10, INTS14, ARF6, COX4I1, PRDX2, MRPS18B, NDUFC1, NDUFS3, WDR48, MRPS9

Gene set: SK-N-BE(2)
